Disease: spastic quadriplegic cerebral palsy 2
Species: Homo sapiens
Database: Rat Genome Database disease ontology annotations
Description: A spastic quadriplegic cerebral palsy that has material basis in deletion of the ANKRD15 gene (KANK1) inherited on the paternal allele.
Identifier: DOID:0081360
Synonyms: CPSQ2; KANK1-RELATED CONDITION; KANK1- RELATED DISORDER
Parent terms: is a spastic quadriplegic cerebral palsy
Evidence codes: EXP inferred from experiment; IAGP association of genotype and phenotype

Genes annotated directly (1):
- KANK1 (KN motif and ankyrin repeat domains 1): EXP from CTD; IAGP from ClinVar; IAGP from OMIM; 3 more
